Gene list: sphingomyelinase
Species: Homo sapiens
Database: Harmonizome dataset GeneRIF Biological Term Annotations
Set type: biological term
Association: gene-biological term associations from literature-supported statements describing functions of genes
Measurement: association by literature curation

Genes (35):
ASAH1, BAX, CASP5, CASP7, CASP8, CCN1, CERS5, DUOX1, EGFR, ELAVL1, ENPP7, FADD, FAS, FOXO1, HTR1A, IL1B, MAPK8, MMP1, NOS2, NOS3, NSMAF, PRKCD, RACK1, RPSA, SGMS1,
SMPD1, SMPD2, SMPD3, SPHK1, SPHK2, STX4, TLR4, TNF, TNFRSF1A, UGCG
